viral RNA genome packaging
Macaca mulatta, Gene Ontology annotations

The packaging of viral RNA (single-stranded or double-stranded) into a nucleocapsid.

Identifier: GO:0019074
Parent terms: is a viral genome packaging
Aspect: biological process
Evidence codes: IEA electronic annotation

Genes annotated directly (2):
- DDX6 (DEAD-box helicase 6): involved in, IEA
- PC (pyruvate carboxylase): involved in, IEA
